# response to endoplasmic reticulum stress (GO:0034976)

Organism: Mus musculus
Source: miEAA, GO Annotations indirect mature

microRNAs (107):
- mmu-miR-23a-3p
- mmu-miR-466q
- mmu-miR-3065-5p
- mmu-miR-34b-5p
- mmu-miR-466a-5p
- mmu-miR-3103-3p
- mmu-miR-466i-5p
- mmu-miR-466l-5p
- mmu-miR-335-3p
- mmu-miR-207
- mmu-miR-7b-5p
- mmu-miR-33-5p
- mmu-miR-181b-1-3p
- mmu-miR-541-5p
- mmu-miR-344c-3p
- mmu-miR-1264-3p
- mmu-miR-106b-5p
- mmu-miR-425-5p
- mmu-miR-3473a
- mmu-miR-758-3p
- mmu-miR-3064-5p
- mmu-miR-329-3p
- mmu-miR-149-5p
- mmu-miR-466e-5p
- mmu-miR-324-3p
- mmu-miR-466k
- mmu-miR-205-5p
- mmu-miR-30e-5p
- mmu-miR-181b-5p
- mmu-miR-153-3p
- mmu-miR-466l-3p
- mmu-miR-128-3p
- mmu-miR-1187
- mmu-miR-377-3p
- mmu-miR-450b-5p
- mmu-miR-501-3p
- mmu-miR-1839-5p
- mmu-miR-340-5p
- mmu-miR-5101
- mmu-miR-466f-3p
- mmu-miR-654-3p
- mmu-miR-301b-3p
- mmu-miR-196a-5p
- mmu-miR-466i-3p
- mmu-miR-1941-5p
- mmu-miR-181a-5p
- mmu-miR-297a-5p
- mmu-miR-743b-3p
- mmu-miR-15a-5p
- mmu-miR-103-3p
- mmu-miR-93-5p
- mmu-miR-17-5p
- mmu-miR-342-3p
- mmu-miR-466o-3p
- mmu-miR-26a-5p
- mmu-miR-344d-3p
- mmu-miR-217-5p
- mmu-miR-410-3p
- mmu-let-7e-5p
- mmu-miR-185-5p
- mmu-miR-155-5p
- mmu-miR-582-3p
- mmu-miR-381-3p
- mmu-miR-3095-5p
- mmu-miR-136-5p
- mmu-miR-338-5p
- mmu-miR-873a-5p
- mmu-miR-186-5p
- mmu-miR-223-3p
- mmu-miR-466d-5p
- mmu-miR-126a-3p
- mmu-miR-743a-3p
- mmu-miR-466m-3p
- mmu-miR-882
- mmu-miR-3071-5p
- mmu-miR-669f-3p
- mmu-miR-1960
- mmu-miR-448-3p
- mmu-miR-196b-5p
- mmu-miR-344e-3p
- mmu-miR-1188-5p
- mmu-miR-214-3p
- mmu-miR-208a-5p
- mmu-miR-539-3p
- mmu-miR-9-5p
- mmu-miR-3059-5p
- mmu-miR-24-3p
- mmu-miR-10a-5p
- mmu-miR-297c-5p
- mmu-miR-500-3p
- mmu-miR-3062-5p
- mmu-miR-761
- mmu-miR-297b-5p
- mmu-miR-362-3p
- mmu-miR-467f
- mmu-let-7b-5p
- mmu-miR-24-2-5p
- mmu-miR-29b-3p
- mmu-miR-129-5p
- mmu-miR-344-3p
- mmu-miR-331-5p
- mmu-miR-466p-5p
- mmu-miR-124-3p
- mmu-miR-19b-3p
- mmu-miR-878-5p
- mmu-miR-27a-3p
- mmu-miR-3085-3p
